Organism: Homo sapiens
Source: MSigDB 2026.2.Hs, GO biological process

Members (148):
KIF1A, KIF5A, BRSK1, LRRK2, SNAP25, KIF5B, STAM, PTEN, STK11, SYN2, UNC13A, LIN7A, DNM1, SYN1, SYNJ1, SYBU, AP1G1, TANC2, MREG, BBS2, BLOC1S2, SDC4, STXBP1, TOR1A, KIF1C,
MX2, UNC13C, AP3S2, BBS4, TRAK1, CADPS, DNM2, TSG101, AP3D1, RAB7A, HAP1, KIF16B, IFNG, TMEM230, ATP9A, SLC2A4, DNM3, VPS33A, PCLO, CDR2L, BTBD8, NRXN1, VPS4A, RAB17, MYO1A,
CLN3, SDCBP, BRSK2, DYNC1I1, BBS5, NLGN1, AP3B2, AP3B1, BLOC1S1, PPFIA2, BICDL2, F8A1, BLOC1S6, COPS5, OPN3, SNAPIN, RAB1A, TRIM46, SNCA, UNC13B, SHROOM2, F8A2, KIF13A, NLGN2, SYT11,
KIF1B, BLOC1S4, SDC1, MX1, HGS, CTNNB1, PRKN, ITGA4, FYCO1, IKBKG, HTT, PDZD11, CDH2, CDK5, BSN, BICDL1, LIN7B, CTBP1, WASL, RAB11B, SPG11, CADPS2, SYNDIG1, VAMP7, BORCS5,
LIMK2, DTNBP1, CCDC186, KIF3B, BLOC1S3, SMPD3, KIF3A, RAB3A, PINK1, MKKS, ARL6, CHMP2A, LIN7C, KIFAP3, STXBP2, NDEL1, GPR143, PAFAH1B1, MLPH, AP3M1, RAB27A, FNBP1L, F8A3, AP3S1, KIF5C,
SYN3, TRAK2, PDCD6IP, SNF8, NDE1, BBS7, RAB11A, KIF28P, ACTN4, SCRIB, MYO5A, STXBP3, VPS33B, ATP13A2, BAIAP3, SYT4, MAP2K1, BLOC1S5, MAP2, TESK1, KIFC2, VPS4B, AP3M2

Set: GOBP_VESICLE_LOCALIZATION
vesicle localization
Exact source: GO:0051648
